Foot-and-mouth disease virus C1: curated Gene Ontology annotations
Source: UniProt-GOA
Evidence codes: EXP inferred from experiment; ISS sequence or structural similarity

ribonucleoside triphosphate phosphatase activity (molecular function, GO:0017111)
- P15072 (Genome polyprotein): enables, ISS

host cell cytoplasm (cellular component, GO:0030430)
- P15072: located in, ISS

host cell endoplasmic reticulum membrane (cellular component, GO:0044167)
- P15072: located in, ISS

host cell nucleus (cellular component, GO:0042025)
- P15072: located in, ISS

positive stranded viral RNA replication (biological process, GO:0039690)
- P15072: involved in, ISS

symbiont-mediated activation of host autophagy (biological process, GO:0039520)
- P15072: involved in, ISS

symbiont-mediated suppression of host MAPK cascade (biological process, GO:0141070)
- VP1 (Genome polyprotein): involved in, EXP PMID:33361430

symbiont-mediated suppression of host translation initiation (biological process, GO:0039606)
- P15072: involved in, ISS
